Gene set: Atg12-Atg5-Atg16 complex
Species: Homo sapiens
Database: Enrichr library Jensen COMPARTMENTS
Set type: proteins located in a subcellular compartment
Resource: http://compartments.jensenlab.org/

Genes (15):
RACK1 ATG3 ATG12 GABARAPL1 ATG10 SQSTM1 PES1 WIPI2 CALCOCO2 GABARAPL2 RAB33B ATG5 NBR1 ATG7 OPTN
